Organism: Mus musculus
Source: Mouse Genome Informatics, Mammalian Phenotype annotations of single-gene genotypes

Genes whose perturbation gives this phenotype (3):
- Smad4 (SMAD family member 4): Smad4<m4Mag>/Smad4<+> PMID:16518688
- Neurog3 (neurogenin 3): Neurog3<tm1(EGFP)Khk>/Neurog3<tm1(EGFP)Khk> PMID:12080087
- Iqgap1 (IQ motif containing GTPase activating protein 1): Iqgap1<tm1Aber>/Iqgap1<tm1Aber> PMID:10611248

Phenotype: disorganized stomach mucosa
derangement of the pattern of the mucous layer of the stomach wall
Identifier: MP:0005210
Synonyms: disorganised gastric mucosa
Parent terms: is a abnormal stomach mucosa morphology
